potassium ion transmembrane transport
Bos taurus, Gene Ontology annotations

A process in which a potassium ion is transported from one side of a membrane to the other.

Identifier: GO:0071805
Synonyms: potassium ion membrane transport
Parent terms: is a potassium ion transport; is a monoatomic cation transmembrane transport
Child terms with annotated genes: potassium ion export across plasma membrane (4); mitochondrial potassium ion transmembrane transport (3); potassium ion import across plasma membrane (23)
Aspect: biological process
Evidence codes: IBA biological aspect of ancestor; IEA electronic annotation; IMP mutant phenotype; ISA sequence alignment; ISS sequence or structural similarity; NAS non-traceable author statement

Genes annotated directly (14):
- ATP1A4 (ATPase Na+/K+ transporting subunit alpha 4): involved in, IMP (occurs in sperm; occurs in membrane raft) PMID:28833817; IEA
- CCDC51 (coiled-coil domain containing 51): involved in, ISS; IEA
- KCNA4 (potassium voltage-gated channel subfamily A member 4): involved in, IBA; IEA; ISS
- KCNAB1 (potassium voltage-gated channel subfamily A regulatory beta subunit 1): involved in, ISS
- KCNB2 (potassium voltage-gated channel subfamily B member 2): involved in, ISS; IBA
- KCNH1 (potassium voltage-gated channel subfamily H member 1): involved in, IMP PMID:9524140; ISS; IBA; IEA
- KCNJ3 (potassium inwardly rectifying channel subfamily J member 3): involved in, NAS PMID:19703462
- KCNJ5 (potassium inwardly rectifying channel subfamily J member 5): involved in, NAS PMID:19703462
- KCNK1 (potassium two pore domain channel subfamily K member 1): involved in, IEA; ISS; IBA
- KCNMA1 (potassium calcium-activated channel subfamily M alpha 1): involved in, IBA; ISA PMID:8973172
- KCNQ3 (potassium voltage-gated channel subfamily Q member 3): involved in, ISS; IBA; IEA
- PKD2 (polycystin 2, transient receptor potential cation channel): involved in, ISS; IBA
- SLC1A3 (solute carrier family 1 member 3): involved in, ISS; IEA
- TMEM175 (transmembrane protein 175): involved in, IEA; ISS

Genes annotated directly: involved in, IBA; IEA (10):
- KCNA6 (potassium voltage-gated channel subfamily A member 6)
- KCNN3 (potassium calcium-activated channel subfamily N member 3)
- HCN3 (hyperpolarization activated cyclic nucleotide gated potassium channel 3)
- HCN1 (hyperpolarization activated cyclic nucleotide gated potassium channel 1)
- KCNA5 (potassium voltage-gated channel subfamily A member 5)
- HCN4 (hyperpolarization activated cyclic nucleotide gated potassium channel 4)
- KCNC3 (potassium voltage-gated channel subfamily C member 3)
- ABCC9 (ATP binding cassette subfamily C member 9)
- KCNQ5 (potassium voltage-gated channel subfamily Q member 5)
- KCNB1 (potassium voltage-gated channel subfamily B member 1)

Genes annotated directly: involved in, IEA (71):
SLC12A7 KCNA3 KCNK17 ATP1B3 KCNJ2 SLC24A5 ABCB8 KCNH4 SLC24A2 KCNAB3 MCOLN1 SNAP25 KCNN4 LRRC38 KCNS3 SLC12A6 TMEM43 LRRC26 KCNG2 KCNE3 KCNJ16 KCNK10 KCNF1 KCNC4 FXYD4
KCNJ11 KCNJ10 SLC24A1 WNK4 KCNAB2 KCNJ6 KCNMB2 KCNMB3 TRPM5 SLC24A4 KCND3 KCNJ9 KCNE5 KCNC2 LRRC55 KCNMB4 ABCC8 KCNK9 KCNMB1 KCNJ15 LRRC52 KCNT1 CNGA4 SLC9D1 KCNQ2
LRTM2 KCNE4 KCNH2 KCNK2 KCNQ1 SLC9A9 KCNK6 KCNH6 SLC24A3 KCNE1 KCNE2 SLC12A5 HCN2 A0AAF6YHR7 SLC17A6 SLC17A7 KCNN2 AQP1 KCNJ8 KCNA1 ATP1A2

Genes annotated directly: involved in, IBA (33):
- KCNA10 (potassium voltage-gated channel subfamily A member 10)
- KCNA2 (potassium voltage-gated channel subfamily A member 2)
- KCNA7 (potassium voltage-gated channel subfamily A member 7)
- KCNC1 (potassium voltage-gated channel subfamily C member 1)
- KCND1 (potassium voltage-gated channel subfamily D member 1)
- KCND2 (potassium voltage-gated channel subfamily D member 2)
- KCNG1 (potassium voltage-gated channel modifier subfamily G member 1)
- KCNG3 (potassium voltage-gated channel modifier subfamily G member 3)
- KCNG4 (potassium voltage-gated channel modifier subfamily G member 4)
- KCNH3 (potassium voltage-gated channel subfamily H member 3)
- KCNH5 (potassium voltage-gated channel subfamily H member 5)
- KCNH7 (potassium voltage-gated channel subfamily H member 7)
- KCNH8 (potassium voltage-gated channel subfamily H member 8)
- KCNN1 (potassium calcium-activated channel subfamily N member 1)
- KCNQ4 (potassium voltage-gated channel subfamily Q member 4)
- KCNS1 (potassium voltage-gated channel modifier subfamily S member 1)
- KCNS2 (potassium voltage-gated channel modifier subfamily S member 2)
- KCNT2 (potassium sodium-activated channel subfamily T member 2)
- KCNV2 (potassium voltage-gated channel modifier subfamily V member 2)
- PKD2L1 (polycystin 2 like 1, transient receptor potential cation channel)
- SLC12A1 (solute carrier family 12 member 1)
- SLC12A2 (solute carrier family 12 member 2)
- SLC12A3 (solute carrier family 12 member 3)
- SLC12A4 (solute carrier family 12 member 4)
- SLC12A8 (solute carrier family 12 member 8)
- SLC12A9 (solute carrier family 12 member 9)
- SLC9A1 (solute carrier family 9 member A1)
- SLC9A2 (solute carrier family 9 member A2)
- SLC9A3 (solute carrier family 9 member A3)
- SLC9A4 (solute carrier family 9 member A4)
- SLC9A5 (solute carrier family 9 member A5)
- SLC9A8 (solute carrier family 9 member A8)
- SLC9C1 (solute carrier family 9 member C1)

Genes annotated directly: involved in, IEA; IBA (12):
- KCNK12 (potassium two pore domain channel subfamily K member 12)
- KCNK13 (potassium two pore domain channel subfamily K member 13)
- KCNK15 (potassium two pore domain channel subfamily K member 15)
- KCNK16 (potassium two pore domain channel subfamily K member 16)
- KCNK18 (potassium two pore domain channel subfamily K member 18)
- KCNK3 (potassium two pore domain channel subfamily K member 3)
- KCNK4 (potassium two pore domain channel subfamily K member 4)
- KCNK5 (potassium two pore domain channel subfamily K member 5)
- KCNK7 (potassium two pore domain channel subfamily K member 7)
- KCNV1 (potassium voltage-gated channel modifier subfamily V member 1)
- TMEM38A (transmembrane protein 38A)
- TMEM38B (transmembrane protein 38B)

Complexes and other annotated entities (1):
- I(KACh) inward rectifier potassium channel complex: involved in, NAS PMID:19703462

Further genes annotated to more specific terms (13):
ATP4B, KCNJ14, KCNJ4, KCNJ13, ATP1B2, LETM1, ATP1A3, ATP4A, ATP1B1, ATP1A1, KCNJ1, KCNJ12, ATP12A
